RSPRY1
Homo sapiens, Enrichr library BioPlex 2017

Set type: proteins that physically interact with the named protein or belong to its complex
Resource: http://bioplex.hms.harvard.edu/

Genes (38):
- FBL (fibrillarin rRNA 2'-O-methyltransferase)
- GCNT3 (glucosaminyl (N-acetyl) transferase 3, mucin type)
- INA (internexin neuronal intermediate filament protein alpha)
- XAGE3 (X antigen family member 3)
- NODAL (nodal growth differentiation factor)
- SLC18A1 (solute carrier family 18 member A1)
- WNT7A (Wnt family member 7A)
- SERPINB2 (serpin family B member 2)
- IL1R2 (interleukin 1 receptor type 2)
- NDUFA10 (NADH:ubiquinone oxidoreductase subunit A10)
- TMPRSS11A (transmembrane serine protease 11A)
- CDK5R1 (cyclin dependent kinase 5 regulatory subunit 1)
- CACNG4 (calcium voltage-gated channel auxiliary subunit gamma 4)
- SPATA19 (spermatogenesis associated 19)
- INF2 (inverted formin 2)
- GALNT3 (polypeptide N-acetylgalactosaminyltransferase 3)
- NEFM (neurofilament medium chain)
- GFAP (glial fibrillary acidic protein)
- NEFL (neurofilament light chain)
- LYZL2 (lysozyme like 2)
- LYZL1 (lysozyme like 1)
- PRIMPOL (primase and DNA directed polymerase)
- MACIR (macrophage immunometabolism regulator)
- CFB (complement factor B)
- CLEC3A (C-type lectin domain family 3 member A)
- GK (glycerol kinase)
- SLC15A1 (solute carrier family 15 member 1)
- PMEL (premelanosome protein)
- MRPL17 (mitochondrial ribosomal protein L17)
- NES (nestin)
- ADAMTSL1 (ADAMTS like 1)
- HTR3D (5-hydroxytryptamine receptor 3D)
- UNC119 (unc-119 lipid binding chaperone)
- ITM2A (integral membrane protein 2A)
- VIM (vimentin)
- AGK (acylglycerol kinase)
- ARHGEF10 (Rho guanine nucleotide exchange factor 10)
- SPINK2 (serine peptidase inhibitor Kazal type 2)
